Organism: Homo sapiens
Source: Gene Ontology annotations
Aspect: cellular component
Evidence codes: IDA direct assay

Genes annotated directly (2):
- RAN (RAN, member RAS oncogene family): part of, IDA PMID:14681208
- XPO5 (exportin 5): part of, IDA PMID:14681208

GO term: RNA nuclear export complex
A complex which usually consists of three components, e.g. in Xenopus and yeast, the export receptor CRM1 (also known as exportin 1), the Ran protein and any RNA with a nuclear export sequence (NES). The complex acts to export RNA molecules with a NES from the nucleus through a nuclear pore.
Identifier: GO:0042565
Parent terms: is a nucleocytoplasmic transport complex
